Organism: Homo sapiens
Source: CellMarker 2.0
Tissue: Skin
Condition: Melanoma

Marker genes (2):
- CD8A (CD8 subunit alpha): reported as CD8; experiment (PMID 30487234)
- TCF7 (transcription factor 7): experiment (PMID 30487234)

Cell type: Cytotoxic T cell, Skin, Melanoma
Cell Ontology: CL:0000910
Papers: A Deep Dive into Immunotherapy Resistance. Cancer discovery 2019 (PMID 30487234)
